# LHX4 (LIM homeobox 4)

Organism: Homo sapiens
Source: ChEA3 tissue library, colon
Content: genes co-expressed with the factor in samples of this tissue

Co-expressed genes (300):
ARHGAP11B, TMEM161B, PFN1P2, ZSCAN20, TTN, VDAC1P8, BRIP1, SMG1P7, SNX18P3, MOSMO, EDRF1, LRP2BP, KIF27, CYP19A1, STXBP4, PAXBP1, ANKRD18A, SUZ12P1, GUCY1B2, ZGRF1, HELLS, ULK4, SMG1P2, ASB14, BLID,
ABCA11P, RAD18, KRR1, MTAP, ZNF594, CSPP1, UBE2Q2P2, G2E3, ANKRD36, AC159540.14, LCORL, CPAP, DNAH14, IL1RAPL1, ZBTB20, EHBP1, CFAP70, RBM12B, VTI1A, RP11-1023L17.1, PRR4, CPSF6, KIF20B, ZNF207, ANKRD36C,
LRRC37A4P, OR51M1, KSR2, OR4F3, C1GALT1P1, FBXO22, RPL23P4, TAS2R4, SCN8A, CEP295, ZNF518A, CEP192, ALMS1, FAM149B1, PAPOLB, LRRC37B, TMPRSS11D, GAN, NECTIN3, RP11-33B1.1, OR51K1P, ZMYM2, HMGA2, OR9A3P, OR51I1,
TAS2R20, TAS2R18P, RBM17P2, AP000866.1, KCTD4, KIF24, KNTC1, RIC1, SMG1P1, OR51A10P, OR52D1, RBM26, HSPD1P11, ERVFRD-3, ATR, OR51I2, KIAA1958, SCLT1, RPL17P17, SLC16A6P1, TET1, PCNX4, ADAM22, SYCP2L, GLIPR1L1,
ZBTB37, TAS2R14, OR51J1, OR13K1P, OR51Q1, CCDC66, TAS2R3, TAS2R50, AC009022.1, USP46, AC013410.1, OR7A19P, ZNF286B, TAS2R31, NF1, RP11-1264N5.1, GTF2IP12, TAS2R46, TAS2R30, DNAH10, GRIN2B, AP004290.1, CRYBA1, RP11-18B3.2, OR51B6,
DIAPH3, OR51B3P, FER, PHF20L1, ARIH1, ZNF780B, RP11-25J3.2, AC012513.4, DLEU1, VPS13A, RP11-673D15.8, CFAP43, ST13P12, PCNX2, TEX10, ADGRV1, AC005477.1, ZNF519, MEGF11, GPR22, BRWD1, OR51B5, RP11-93M12.1, TATDN1P1, ABCC2,
ANKRD36B, COL10A1, USP34, MLLT10, ZNF969P, BTF3L4P4, NFAT5, AC009310.1, GNRHR, TUBB8P1, CTD-2026D20.3, PIAS2, SMG1P6, RANBP17, AC069063.2, RAPGEF6, ZNG1A, GPR63, SREK1, KRT8P4, DST, MARK3P1, PTCD3, NBPF20, DIS3,
NUTM2G, PSPC1, MTND5P26, ZNF587B, OR51B2, POLQ, NUTM2D, CRYZP1, TBC1D32, RP11-343C2.10, BRCA2, ZNF680, CCDC15, ACACA, GULP1, AC104389.31, ZNF695, FIRRM, SLC25A14P1, MMS22L, FAT1, OR13H1, MED17, OR51B8P, RP11-384B12.3,
SPDYE5, ZNF782, VWDE, RAB40A, THADA, RTTN, PKDREJ, ANKRD18DP, NBPF9, MTND4P32, MYO9A, MDN1, PTCD2, AASDH, OR2D3, SHPRH, ZNF616, RNF32, PARGP1, RP3-472M2.2, CCDC171, NAF1, ADCY10P1, AC005042.2, MAGI1,
CPLANE1, AFG2A, MED6, TACR3, RGS17, INSYN2A, ICE2, RP11-320P11.1, AC003989.4, ATAD5, RPE65, AIMP1P2, DDHD1, KCNMB2, ZNF280C, RPL7AP23, ZRANB1, MTMR7, BDP1, ITPRID2, LINC01347, CCDC14, CLDN20, FANCM, DOCK3,
RP5-1021I20.4, CEP128, KIAA0753, TRMT44, RGPD6, NKIRAS1, MAPK8, USP49, SUMO2P14, ZNF121, TSGA10, STIL, DMTF1, CCNYL2, FAM204A, AHI1, CHRNA7, KLRA1P, MCM8, AC092881.1, RP11-451F14.1, NAA25, MYL6P4, NBPF12, TBC1D19,
DDX10, AC002075.3, RPGRIP1L, KIF18A, TAOK1, GEN1, FANCB, SACS, LRIG2, ABI2, RCL1, TUT4, RP11-5N19.3, CTC-471F3.5, LRBA, EPB41L5, GUSBP2, KIF14, RAB11FIP2, RP11-646I6.3, LRRC8B, NPIPB9, BPTF, ODAD2, TAS2R63P
